microRNA set: O-glycan processing, core 2 (GO:0016268)
Species: Homo sapiens
Database: miEAA, GO Annotations indirect mature

microRNAs (13):
- hsa-miR-1234-3p
- hsa-miR-1236-3p
- hsa-miR-132-3p
- hsa-miR-181a-5p
- hsa-miR-2355-5p
- hsa-miR-2682-3p
- hsa-miR-4757-5p
- hsa-miR-491-3p
- hsa-miR-586
- hsa-miR-6744-3p
- hsa-miR-6781-3p
- hsa-miR-7107-5p
- hsa-miR-877-3p
